# positive regulation of very-low-density lipoprotein particle remodeling (GO:0010902)

Organism: Homo sapiens
Source: miEAA, GO Annotations indirect mature

microRNAs (11):
hsa-miR-4667-3p, hsa-miR-3620-3p, hsa-miR-6862-3p, hsa-miR-6784-3p, hsa-miR-4780, hsa-miR-1470, hsa-miR-4790-3p, hsa-miR-4469, hsa-miR-3162-3p, hsa-miR-6865-3p, hsa-miR-485-5p
